Granular cells, Ovary
Homo sapiens, singleCellBase

Subtypes: Granulosa cells
Papers: Single-cell reconstruction of follicular remodeling in the Human adult ovary | Comparison of Human Antral Follicles of Xenograft versus Ovarian Origin Reveals Disparate Molecular Signatures
Tissue: Ovary

Markers, PMID 31320652 (6):
- FST (follistatin)
- AMH (anti-Mullerian hormone)
- HSD17B1 (hydroxysteroid 17-beta dehydrogenase 1)
- VCAN (versican)
- GSTA1 (glutathione S-transferase alpha 1)
- SERPINE2 (serpin family E member 2)

Markers, PMID 32783948 (6):
AMH, AMHR2, CD99, CDH2, FOXL2, FSHR
